Gene list: JL-1
Species: Homo sapiens
Database: Enrichr library DepMap CRISPR GeneDependency CellLines 2023
Set type: genes whose CRISPR knockout reduces the fitness of a cancer cell line
Resource: https://depmap.org/

Genes (227):
ADRM1, AGAP9, ALG5, AMY2A, APC, AQP7, ARF1, ARHGEF7, ARID1A, ARPC2, ASNS, ATMIN, ATP5MC2, ATXN10, BARD1, BCAR1, BCL9, BLTP2, BMPR1A, BRAP, C16orf86, C18ORF21, C19orf25, C1QTNF4, C3orf38,
C3orf62, C9orf78, CASC3, CDC25A, CDK5RAP3, CDK6, CDS2, CEP120, CMC1, CMIP, CNN2, CNOT2, COG2, COIL, COXFA4, CPAP, CRK, CRYGD, CSDE1, CTAGE9, CTDNEP1, CUL2, CXCL1, CYFIP1, DCTN1,
DIDO1, DMRTB1, DNAJC19, DSTN, EAF1, EIF2AK4, EIF5B, ELMO2, EPN3, ERCC6L, EXOC8, EXT1, EXT2, FADD, FBLIM1, FERMT2, FERMT3, FGFR1, FLII, FNDC10, FRG2C, FRS2, GCN1, GJA3, GMNN,
GOLGA6D, GOLGA6L6, GOLGA8N, GUCA2A, H2AC7, H2BC14, H2BC26, H2BC3, HAPSTR1, HCFC1R1, HEATR3, HEXIM1, HIGD1A, HIKESHI, HNRNPA1, ICE2, IER3IP1, IHO1, INS, INTS13, INTS14, INTS15, ITGAV, ITGB5, JUN,
KCTD10, KIAA1143, KLF16, KMT2D, KNTC1, KRABD5, KRTAP10-1, KRTAP10-9, KRTAP5-3, LAGE3, LCE1B, LCE3A, LEMD2, LENG1, LMNA, LRRC37A2, LRRC37A3, LSM14A, LTB4R, LTB4R2, MAEA, MAP2K7, MARK2, MDM2, MED7,
MEMO1, MPRIP, MRPL58, MRPS27, MT1G, MYBL2, NACA2, NAF1, NCKAP1, NDUFAF3, NFE2L3, NGLY1, NKAPD1, NRDC, NSMCE2, NUDT17, OR1E2, OST4, OTUB1, PCNX3, PDCL3, PFDN4, PNKP, POLR1G, POM121,
POTEF, PRCC, PRDM10, PSME1, PSME3, PSMG1, PTBP1, PTPN1, PTTG1, PYM1, RAB7A, RANBP3, RBSN, RGPD4, RHBDF1, RIPK3, RMND5A, RND1, RNF123, RNF212B, RNF40, RPL41, RTTN, SCYL1, SETD5,
SFTA2, SLC25A10, SLC2A1, SMARCA4, SNRNP48, SOWAHC, SOX9, SPMAP1, SPNS1, SPTLC2, SPTSSA, SRRM2, STAG2, TAF13, TAF1D, TAF4, TBL1XR1, TCERG1, THRAP3, TIPRL, TLN1, TMEM167A, TNFAIP3, TNPO1, TOR2A,
TPRKB, TRAPPC2L, TRMT6, TSEN34, TUBD1, TXNDC17, UBA5, UBB, UBE2H, UFC1, USP1, UTP14A, VCL, VEZF1, VPS16, VPS29, VPS36, VPS45, WAPL, WDR26, WWTR1, YEATS2, YTHDF2, ZNF468, ZNF593,
ZSWIM8, ZW10
